GO term: open form four-way junction DNA binding
Species: Mus musculus
Database: Gene Ontology annotations
Description: Binding to a DNA segment containing the open form of a four-way junction, also known as a Holliday junction, a structure where two DNA double strands are held together by reciprocal exchange of two of the four strands, one strand each from the two original helices. The open form of a four-way junction can be diagrammed without any of the strands crossing over.
Identifier: GO:0000401
Synonyms: open form Holliday junction binding
Parent terms: is a four-way junction DNA binding
Aspect: molecular function
Evidence codes: ISO sequence orthology

Genes annotated directly (1):
- Hmgb1 (high mobility group box 1): enables, ISO
